Transcription factor: ZNF543 (zinc finger protein 543)
Species: Homo sapiens
Database: TransmiR v3, ChIP-seq

Level 1: binding at a predicted promoter (19):
hsa-mir-12136 hsa-mir-1234 hsa-mir-1260b hsa-mir-1296 hsa-mir-1302-10 hsa-mir-1302-3 hsa-mir-2467 hsa-mir-4440 hsa-mir-4441 hsa-mir-4485 hsa-mir-4503 hsa-mir-4793 hsa-mir-486-1 hsa-mir-5088 hsa-mir-626 hsa-mir-6835 hsa-mir-6859-2 hsa-mir-7-3 hsa-mir-7114

Level 2: binding at a promoter supported by high-throughput data (8):
hsa-mir-3680-1, hsa-mir-4498, hsa-mir-5000, hsa-mir-5001, hsa-mir-6849, hsa-mir-6859-3, hsa-mir-762, hsa-mir-939
